# adenyl deoxyribonucleotide binding

Organism: Homo sapiens
Source: Gene Ontology annotations
Aspect: molecular function
Evidence codes: IEA electronic annotation

Binding to an adenyl deoxyribonucleotide, any compound consisting of adenosine esterified with (ortho)phosphate or an oligophosphate at any hydroxyl group on the deoxyribose moiety.

Genes annotated directly (1):
- TREX1 (three prime repair exonuclease 1): enables, IEA

Further genes annotated to more specific terms (1):
HSP90AA1

Identifier: GO:0032558
Parent terms: is a adenyl nucleotide binding; is a purine deoxyribonucleotide binding
Child terms with annotated genes: dATP binding (1)
